MAPKAPK2 (MAPK activated protein kinase 2)
Homo sapiens, KEA3, PTMsigDB library

Content: substrates from PTMsigDB

Substrates (42):
AATF AGO2 AKT1 ALOX5 ARPC5 BAG2 BCL2L1 BECN1 CDC25B CDC25C CEP131 CREB1 DAZL DDX5 EEF2K HNRNPA0 HSF1 HSPB1 KRT18 KRT20 LIMK1 LSP1 MAPKAPK2 MDM2 MRTFA
NELFE PARN PFKFB3 PIAS1 PLK1 RCSD1 RIPK1 RTN4 SRF TH TP53 TRIM28 TRIM29 TSC2 WNK4 YWHAZ ZFP36L1
